Organism: Mus musculus
Source: MSigDB 2026.2.Mm, Mammalian Phenotype Ontology

Members (6):
- Gata3 (GATA binding protein 3)
- Wnt9b (WNT family member 9B)
- Aldh1a2 (aldehyde dehydrogenase family 1, subfamily A2)
- Morc2a (microrchidia 2A)
- Ar (androgen receptor)
- Greb1l (growth regulation by estrogen in breast cancer-like)

Gene set: MP_ABSENT_WOLFFIAN_DUCTS
absence of the transient embryonic drainage tubes of the embryonic kidney (mesonephric tubules) that empty into the cloaca and later develop into the ductus deferens in the male
Exact source: MP:0009073
